mWholeBrain H3K27me3 18600261
Mus musculus, Enrichr library ESCAPE

Study: PMID:18600261
Set type: gene sets from embryonic stem cell studies: binding targets, perturbation responses, interactions and screen hits
Resource: http://www.maayanlab.net/ESCAPE/

Genes (906):
Cyp27b1, Pla2r1, Adamts8, Cpne7, Slc45a2, Slc6a4, Upp1, Tmem54, Asb4, Il17rb, Col9a2, Egflam, Gcnt1, Pax6, Slc6a13, Tmem163, Hspb1, Msx3, Gfi1b, Drgx, Spaca7, Nfia, Fosl1, Qrfpr, Epha3,
Chrdl2, Otx1, Lrrc36, Tmem100, Slc14a1, Thbs1, Atp2a3, Lypd3, Adrb3, Id1, Wnt9b, Gbx1, Ttll8, Onecut2, Prrx2, Sp8, Paqr4, Prdm8, Slc13a3, Plekhg3, Cnksr1, Kcnk5, Col4a4, B3gnt5, Tal1,
Wnt5b, Ikzf3, Zc3hav1, Alx3, Vat1l, Kcnmb2, Snai2, Mos, Rasgrf1, Id3, Urad, Eya1, B4galnt2, Cd207, Wnt1, Ptgis, Mcam, Ddit4l, Lepr, Ecel1, Rassf6, Tshr, Mnx1, Plk5, Bhlhe22,
Rab3b, Chrng, Tbx5, H2-Ab1, Shisa3, Pax4, Slc5a8, Myod1, Ryr1, Wnt10a, Sigirr, Prss36, Dtl, Plcg2, Aass, Crh, Krt83, Npy, Spink2, Xkr5, Plbd1, Cd244a, Inhbb, Olig1, Cyp26a1,
H2-T3, Prkcd, Ggta1, Parp14, Sfrp1, Barhl1, Mrtfa, Trp73, Tnfrsf8, Prokr1, Ovol1, Sox9, Lgr6, Calcr, Zbtb40, Vgll2, Olig2, Col5a2, Prlhr, Ticrr, Fgfr3, Osmr, Cxcl2, Has2, Glis3,
Cyp24a1, Slc35d3, Dpys, Esr2, Edn3, Nhlh2, Tmprss2, Gstt3, Esrp1, Rem1, Fgf8, Spint1, Fzd6, A4galt, Ccdc125, Vamp5, Rrad, Nkx6-2, Slc18a3, Rbp1, Pgf, Ptgfr, Wdr86, Prss8, Itga1, Foxb2,
Gpr6, Gsc, Rspo4, Spata31e2, Lin28a, Mc3r, Ffar4, Hesx1, Ngf, Egfr, Lrrn4, Fgf4, B3gnt3, Nphs2, Rxfp3, Nr1i3, Gjb6, C1ql2, Emx1, Crym, Ihh, Myo5b, Chrna3, Ereg, Ppl,
Satb2, Sctr, Fbln7, Igf1, Slc6a3, Cxcl12, Adm2, Ripply3, Vdr, Loxl2, Lrrk1, Cartpt, Mlxipl, Cfc1, Il20ra, Dbx2, Slc45a3, Rax, Insrr, Prdm1, Tubb6, Gata2, Adcy4, C1ql4, Nkx1-2,
Mafb, Hba-x, BC021891, Slc46a2, Ildr1, Klk8, Mpzl2, Nmbr, Zfp36l1, Pkhd1l1, Gata5, Dysf, Rassf10, Lhfpl2, Tead4, Chodl, Tnfsf11, Lrrc8e, Prox1, Flt1, Cxcl1, Npas1, Igf2bp2, Utf1, Scin,
Ucp1, BC061194, Cxcl10, Elovl3, Fzd7, Bmp6, Efhd1, Kcnh6, Cxcl14, S1pr1, Tac1, Esrrb, Pif1, Avpr1a, Trim14, Gfi1, Esm1, Vash2, Ncaph, Pdzk1ip1, Cd40, Mcidas, Flnc, Npffr2, Dsc3,
Lipg, Oxtr, Nes, Grem1, Ccn1, Ccdc60, Or13c7b, Wfdc21, Gsx2, Ltbp3, Aqp2, Bcl6b, Zfp488, Niban1, Pitx3, Meox2, Cdc42ep1, Cldn6, Col15a1, Fzd10, Tcfl5, Crabp1, Aif1l, Slc47a1, Zfp36,
Ccno, Vipr2, C130074G19Rik, Cnn1, Zmynd15, Fam110c, Hrh3, Galr3, Srgn, Ticam2, Rtkn, Eva1b, Gipc3, Baiap2l1, Sack1g, Gcgr, Nags, Gm5089, Cd24a, Tent5b, Pdgfra, Nr2f2, Hhex, Khdc3, Cped1,
Grhl3, Tafa4, Scnn1b, Ccnd2, Tekt3, Nccrp1, Cgas, Lhx8, Edn1, Hes3, Lin28b, Cd109, Mdfi, Art5, Celsr1, Mkx, Sox7, Insm2, Steap4, Dusp9, Sp5, Slc1a3, Trim15, Fut4, Slc30a2,
Zic3, Glipr2, Pdlim3, Il10ra, Mcoln2, Irf6, Slc6a20a, Pou2f3, Ca3, Kcnj5, Lrrc15, Aldh1a3, Chrnb4, Otx2, Bmp8a, Six1, Chmp4c, Sst, Cblc, Septin9, Lbx2, Tspo, Gnas, Dnaaf3, Col14a1,
Hmcn1, Tmem154, Tuba1c, Mmel1, Col4a6, Vcan, Bsx, Cd14, Alx1, Sync, 1700024G13Rik, Sall2, Hoxc4, Asic4, Neurod1, Cfb, Acox2, Alx4, Tacstd2, Wnt3, Dlk1, Slc32a1, Slc18a2, Col13a1, Wnt11,
Ebf2, Cldn7, Trpa1, Tcea3, Frem2, Slc2a4, Bcl2l11, Irf5, Grp, Egr3, Epas1, Slc11a2, Nipal1, Alox5, Grb10, Wnt6, Npr3, Hoxd3, Sult2b1, Gfra3, S100a13, Adgrv1, Susd3, Trim58, Adra1d,
Chad, Aqp5, Ntf5, Jph2, Slc7a11, Srms, Rrm2, Ikzf1, Atp12a, Fev, Dpp4, Hes2, Degs2, Barx1, Pth2r, Myo10, Cldn23, Lox, Gad2, Tmem26, Galnt6, Atp6v1c2, Catsperz, Tgfbi, Gpr50,
Atf3, Ier2, Sfrp5, Dhh, Areg, Cd82, Fzd2, Cemip, Grb7, Chrm4, Uba2, Gdf7, Krt7, Bhlhe23, BC030476, Vcam1, Slc30a3, Col27a1, Adamts13, Dmrt2, Nrg4, Kcnj8, Them7, Cdc50b, Icam1,
Tbx1, Pik3r5, Kdr, BC089491, Syt6, Mixl1, Tulp1, Plek2, Prkch, Map7d3, Arap3, Adamtsl5, Slc44a3, S1pr5, Tnfaip6, Kcna7, Slc5a1, Tafa3, Alox15, Wt1, Trim25, Nfe2l2, Fibcd1, Calb2, Prr5l,
Ugt1a1, Ednra, Padi2, Npas3, Kdelr3, Esyt3, Kcnh3, Mmp9, Sfmbt2, Cpz, Rasgrp4, Marveld3, Pitx1, Tnfsf15, Dapk2, Eci3, Prokr2, Gli2, Slc26a4, Bst2, Fermt1, Trh, Wnt16, Ripk4, Mgarp,
Dio3, Foxb1, Wnt3a, Ppp1r3b, Dnajc22, Ptgdr, Pdlim2, Ctsh, Hcrtr1, Tfap2c, Esrp2, Pdpn, Kcnc2, Pear1, Cpt1a, Kcnq1, St14, Hoxd1, Drd5, Nrn1, Rtn4rl2, Slc47a2, Pou5f1, Itgb4, Sbspon,
Gne, Hoxb1, Notum, Fst, Elfn1, Lims2, Tll2, Duoxa1, Kcp, Snx31, Rftn2, Neurog1, Dlx4, Lfng, Slc38a4, Ankrd63, Tinagl1, Klrg2, Kank4, Rab37, Lhx5, Mogat1, Slco2a1, Cdx1, Stat4,
Mecom, Oaf, Grtp1, Sp7, Cldn4, Slfn1, Tmem125, Klhl14, Rhbdf2, Zic1, Wnt5a, Sulf1, Myocd, Gulo, Vsx1, Ankrd33b, Mybl2, Pmaip1, Foxa3, Irf4, Tbx20, Loxl1, Rfx6, Gjb3, Tnfrsf1b,
Lgals3, Gpr139, Snx33, Gm266, P2rx2, Card10, Syt2, Rab11fip1, Arhgef17, Entpd2, Grm6, Htr5b, Msx1, Gja1, Ppy, Mapk13, Il10, Lamc2, Or9s14, Kctd14, Ascl2, Prkag3, Dkk2, Prox2, Gjd2,
She, Gpc5, Olig3, Nodal, Nlrp6, Ghsr, Tcim, Zfp385c, Rbpms2, Itgb5, Grhl2, Rhod, Or6b2, Slc12a7, Pde8a, Chst5, Dok1, Acp3, Ppara, Tes, Neurog2, Cyp1b1, Slc38a3, Hapln4, Islr2,
Foxp2, Tgif1, Arg2, Col8a2, Gchfr, Cxcr4, Slc6a5, Nkx2-4, Fgf20, Cdh3, Pik3ap1, Prlr, Slc12a4, Sdc4, Tlr2, F2rl1, Thsd1, Cldn3, Tcf15, Dkkl1, Neurog3, Etnk2, Adra2b, Acvrl1, Acp7,
Ptger2, Sntb1, Slc34a2, Phox2a, Mall, Ephb4, Ccdc102a, Slc15a1, Arid3c, Nrk, Hsd17b1, Cnn2, Qprt, Corin, Sparc, Foxd4, Wif1, Ppic, Coch, Otop1, Sypl2, Rbpjl, Lamc3, Hcar1, Celsr3,
Lad1, Nr2e1, Tbx18, Smoc1, D930020B18Rik, Ltb4r1, Dennd2d, Prrx1, Amn, Nxph1, Hspa12b, Grin3b, Slc7a7, Sim2, Moxd1, Fezf2, Nfatc1, Slc43a1, Acan, Noto, Pgm5, Dmrt1, Cutal, Aldh1a2, Kcns3,
Gna14, Mtus1, Krt78, T, Gbp2, Grin2c, Erbb3, Fndc3c1, Hoxa5, Galr1, Mertk, Hes1, Cdx2, Fn1, Scgn, Vsx2, Ca4, Lpar3, Cldn5, Fzr1, Scnn1a, Prss33, Col26a1, Rln3, Tmem45b,
Popdc3, Abcc9, Wfdc10, Clic6, Slc16a12, P2ry2, Slc25a48, Adap2, Aspm, Ebf1, Otop3, Tagln2, Synpo2l, Rspo1, Cdx4, Nid2, Mmp14, Pax8, Slc7a10, Dbx1, Cybrd1, Mgst1, Sall4, Nherf1, Pllp,
Crip1, Bdnf, Wnt10b, Ednrb, Barx2, Prok2, Daam2, Sowahd, Ifnlr1, Foxe3, Gfra1, Bnc1, C1qc, Abtb2, Bik, Adora2a, Rasef, Casr, Als2cl, Clcf1, Fam89a, Itpripl2, Ptger4, Tbx21, Aqp3,
Vax1, Sox21, Srd5a2, Krt18, Wfdc2, Rhbg, Cldn11, Rgs10, Epha8, Zfp217, Lrcol1, Rfx4, Nkx2-6, Hey2, Tacr3, F11r, Igfbpl1, Abtb3, Kcnj10, Kdelr1, Syt15, Slfn5, Tslp, Kcnk15, Ndnf,
Svep1, Il1rl2, Egf, Pkp1, Vrtn, Pomc, Itga11, Map3k7cl, Slc6a2, Sphk1, Adm, Rcsd1, Pyy, L1td1, 2300002M23Rik, Calca, Nfatc4, Dnaaf6, Epha2, Rgs9bp, Procr, Tnfrsf1a, Hs3st6, Bcan, B3gnt7,
Prom1, Pthlh, Ror2, Tgfb1, Adora2b, Fgf3, Ttll6, Dmrta1, Lyn, Calcb, Cbln4, Cyp4f39, Reln, Chrna5, Cgnl1, Usp44, Tpbg, Ch25h, Trim47, Nxph4, Emilin2, Rcn3, Scara3, Fgf17, Slc16a9,
Pidd1, Cryba2, Irs4, Fgf15, Crispld2, Etv2, Plekhg6, Lrp2, Greb1, Hs3st3b1, Dnah11, Foxd1, Bub1, Ca14, Tal2, Col12a1, Notch1, Il11, Foxi2, Rbpms, Tfap2e, Glra1, Fut1, Pcsk9, Cmtm8,
Psmb8, Crlf1, Ntn4, Pnoc, Oxt, Eomes, Helt, Alox8, Pcdh8, Itga7, Tymp, Lef1, Cyp27a1, Nmu, Ranbp3l, Prr5, Duoxa2, Lrat, Wnt2b, Ajuba, Foxj1, Cbx2, Vwa2, Triobp, Phox2b,
Entpd1, Barhl2, Bmp8b, Gjb2, Gprc5c
